# protein targeting to vacuole involved in autophagy

Organism: Homo sapiens
Source: Gene Ontology annotations
Aspect: biological process
Evidence codes: IBA biological aspect of ancestor; IDA direct assay; IMP mutant phenotype

The process of directing proteins towards the vacuole using signals contained within the protein, occurring as part of autophagy, the process in which cells digest parts of their own cytoplasm.

Genes annotated directly (4):
- IRGM (immunity related GTPase M): involved in, IDA (has input STX17) PMID:29420192
- NBR1 (NBR1 autophagy cargo receptor): involved in, IBA
- SMURF1 (SMAD specific E3 ubiquitin protein ligase 1): involved in, IMP (has input UniProtKB:P03316) PMID:22020285
- SQSTM1 (sequestosome 1): involved in, IDA PMID:27498865; IDA (part of macroautophagy; part of protein catabolic process) PMID:30612879; IDA (part of macroautophagy; part of protein catabolic process) PMID:32715615; IDA PMID:34893540; 3 more

Further genes annotated to more specific terms (3):
LAMP2 CLU HSPA8

Identifier: GO:0071211
Parent terms: is a protein targeting to vacuole; part of autophagy
Child terms with annotated genes: protein targeting to lysosome involved in chaperone-mediated autophagy (3)
